# 3,4-dihydroxy-2-butanone-4-phosphate synthase activity

Organism: Saccharomyces cerevisiae S288C
Source: Gene Ontology annotations
Aspect: molecular function
Evidence codes: IBA biological aspect of ancestor; IEA electronic annotation; IMP mutant phenotype; RCA reviewed computational analysis

Catalysis of the reaction: D-ribulose 5-phosphate = (2S)-2-hydroxy-3-oxobutyl phosphate + formate + H+.

Genes annotated directly (1):
- RIB3 (3,4-dihydroxy-2-butanone-4-phosphate synthase RIB3): enables, IMP PMID:7559556; IEA; IBA; RCA (part of flavin-containing compound biosynthetic process; occurs in cytosol; has input D-ribulose 5-phosphate(2-); has output hydron; has output formate)

Identifier: GO:0008686
Parent terms: is a carbon-carbon lyase activity
